PFOCR Pathways 2023
Organism: Homo sapiens
Source: Enrichr
Each entry lists genes read from a pathway figure of a published paper.

## PMC7020744 F14
Genes: ROCK1, TBK1, ROCK2, IRF3, TLR4

## PMC7052940 F1
Genes: MGMT, CCND1, STAT3, BRAF, EGFR

## PMC7070911 S1
Genes: CYP2C9, P2RY12, CYP2B6, CYP3A4, CYP2C19

## PMC4671741 F5
Genes: CBS, GSR, CTRL, PAH, MTR

## PMC6766413 F4
Genes: CXCL12, HDAC4, PAK1, LIMK1, CXCR4, RAC1

## PMC8036978 F1
Genes: FAS, TRADD, FADD, TRAF2, BID

## PMC7432853 F2
Genes: SHH, AXL, AKT1, LIF, IGF1, MMUT, GAS6, NODAL

## PMC7430831 F6
Genes: NLRX1, MAVS, TBK1, IRF3, NOD1, NOD2, TRAF3, IRF7

## PMC6032434 F6
Genes: CSF1R, SOCS1, STAT1, STAT3, TAB1, JAK2

## PMC5578165 F1
Genes: RAD51, E2F1, TOPBP1, ATM, BRCA1, BRCA2

## PMC7797476 F4
Genes: SMAD3, SMAD2, CILP, IVD, IGF1

## PMC6828713 F1
Genes: IL15RA, IL15, MTOR, JAK1, OTUB1

## PMC7520283 F4
Genes: CLK2, GSK3B, FOXC1, APC, STAT3

## PMC7332664 F1
Genes: LATS2, LATS1, TAFAZZIN, MST1, VHL, SAV1

## PMC7446622 F4
Genes: MYD88, KEAP1, CUL3, TRAF6, TIRAP

## PMC7926043 F8
Genes: PTPN11, CASP3, TNF, TRAF2, FKBP5, JAK1, STAT5A, JAK2

## PMC6604619 F10
Genes: CYP27A1, PPARA, ACOX2, ACSL1, SCP2, CYP8B1

## PMC7056928 F4
Genes: SQLE, GPX4, SLC1A5, GLS, SLC7A11, LDLR, FDFT1, ALK

## PMC1380241 F1
Genes: COQ5, COQ3, COQ2, COQ7, COQ6

## PMC7022656 F1
Genes: XBP1, NRF1, ATF6, EIF2A, ATF4

## PMC7319438 F1
Genes: EGF, EGR3, MAK, IER2, HBEGF, PHLDA2, MCL1

## PMC7069124 F3
Genes: MAP2K3, CHUK, TIRAP, TLR4, MAPK4

## PMC7518314 F1
Genes: TLR2, CRP, IRF3, CD14, TLR4

## PMC8029610 F1
Genes: SURF4, TBK1, IRF3, IFNB1, CGAS

## PMC7952454 F3
Genes: MYD88, AIM2, IRF3, TLR9, CGAS, TLR7, PLD4, PLD3

## PMC6912360 F8
Genes: MLH1, MGMT, MSH6, MSH2, PMS2

## PMC3268941 F1
Genes: ROCK2, LRP6, LRP5, RAC1, ROR2

## PMC6832489 F1
Genes: GSK3B, APC, LRP6, AXIN2, AXIN1, LRP5

## PMC7006459 F1
Genes: LCK, PLP2, BCL10, FOS, PTEN, FYN, LAT

## PMC7106920 F1
Genes: CXCL10, IL22, UNK, CD4, DCT, IL22B

## PMC7721156 F2
Genes: TES, NRAP, CASP3, FADD, TNF, MAFK, MLKL, NLK

## PMC3059306 F1
Genes: RHEB, MLST8, TSC2, RICTOR, MTOR

## PMC6495951 F6
Genes: TGFB1, SMAD3, SMAD2, SMAD4, TYR

## PMC7991784 F2
Genes: SQLE, PC, PCX, FAS, APOE, HMGCR

## PMC7460550 F2
Genes: IFNG, PRKCA, CP, FOXO1, CCNO

## PMC4034110 F1
Genes: TGFB1, CAD, CD28, CD38, PLCG2

## PMC7552539 F5
Genes: ZEB1, CSF1, USP22, ASAP1, MAK, PRKACB, SIRT1

## PMC8014161 F11
Genes: SARS1, CDK5, AMT, PTEN, HMGB1, IGF1

## PMC7683115 F7
Genes: STAT3, TGFBI, PIM1, AGT, JAK2

## PMC4924722 F1
Genes: MTAP, MAT2A, ODC1, AMD1, AMD1P2, TK1, SAT1, TYMS

